PRPF39
Homo sapiens, miEAA, NPInter mature

microRNAs (35):
hsa-miR-26a-2-3p hsa-miR-938 hsa-miR-335-3p hsa-miR-214-5p hsa-miR-202-3p hsa-miR-139-3p hsa-miR-486-3p hsa-miR-30e-3p hsa-miR-1249-3p hsa-miR-30a-3p hsa-miR-144-3p hsa-miR-26b-3p hsa-miR-1297 hsa-miR-302b-3p hsa-miR-3194-5p hsa-miR-129-1-3p hsa-miR-545-3p hsa-miR-2115-3p hsa-miR-513b-5p hsa-miR-4266 hsa-miR-129-2-3p hsa-miR-582-3p hsa-miR-634 hsa-miR-3173-3p hsa-miR-548t-5p
hsa-miR-205-3p hsa-miR-302d-3p hsa-miR-98-5p hsa-miR-30d-3p hsa-miR-1224-3p hsa-miR-1226-3p hsa-miR-548n hsa-miR-1233-3p hsa-miR-125b-2-3p hsa-miR-501-3p
